Organism: Homo sapiens
Source: Probes & Drugs

Targets (5):
- AR (androgen receptor): biochemical pActivity 4.62
- FFP: biochemical pActivity 4.5
- LMNA (lamin A/C): biochemical pActivity 4.95
- NR1I2 (nuclear receptor subfamily 1 group I member 2): biochemical pActivity 5.28
- PGR (progesterone receptor): biochemical pActivity 5.21

Compound: LYCOPENE
